ZNF479 (zinc finger protein 479)
Homo sapiens, ChEA3 tissue library, breast

Content: genes co-expressed with the factor in samples of this tissue

Co-expressed genes (300):
RP11-747H12.5 RPSAP42 RP13-235E23.1 RP4-635A23.3 OR8B6P HERC3 SFT2D3 RP1-168P16.3 RP11-136H13.2 RPSAP18 RPSAP4 GFI1 ZNF807P PIGHP1 OFD1P15Y RPL17P2 EIF4EP4 ZNF735 MYL6P4 TPT1P14 CTC-250P20.2 THEM7P RP11-24C14.1 RP11-435F17.3 NCAPH2
RP1-13D10.3 OR8B7P TPT1P7 KLRG1 COX4I1P2 F11R RPL21P11 RP11-574F21.3 RP3-399J4.4 TMEM221 RP11-77K12.1 PHF5AP1 HNRNPA1P34 RP4-725G10.3 RPL17P44 VN1R46P RPSAP21 RP11-690I21.3 RPL23AP71 RP11-290D2.5 ZNF610 ANGPT4 RP11-226L15.1 RP11-97C18.1 RPSAP74
RP11-397G5.2 RP11-635N19.2 TPT1P2 IL6STP1 SYT11 RP11-618P13.1 CHIAP2 CAMK4 RP11-481E4.1 FAM197Y2 PZP2P FAM197Y6 ELMO2 AC064836.3 TAS2R62P TMEM170A TPT1P10 RP1-317E23.6 RSPH4A CARF RP11-184C23.4 RP11-325L12.5 PP2D1 HNRNPA1P21 RP11-956J14.2
RPL3P7 RPL32P34 VENTXP4 RP11-697H10.1 AC037459.4 DDX59 FRMD4B SDCBPP3 ASTL RPL10AP3 NECAP1 PPIAP15 RP11-216N21.1 RP11-400K9.1 RP11-255H23.2 USP12PY PTDSS1 HSPA8P11 RP11-574M7.2 ACP4 HCLS1 ACAP1 HSP90AB3P AC027612.3 RP11-216N21.2
RP11-38C17.1 RPSAP39 RPL3P12 RP11-433P17.1 RPSAP47 MTND5P2 AC109815.2 XXYAC-YRM2136_A.2 ZC3HAV1L ZNF408 SPATA21 RP11-108F13.2 RP11-64C12.3 NUP210L RPS7P12 RP11-341D18.6 ARMCX4 CTD-2160D9.1 GS1-531I17.3 BCL7B RPL23AP55 RP5-827C21.1 RP11-646D13.1 RPL23AP11 RP11-404O13.4
MOV10L1 MKRN9P CTD-2349P21.1 RPL32P9 RP11-137N23.1 RP11-111H13.1 OR8B1P RPS24P16 RP13-726E6.2 NDUFS3 RP11-745A24.1 AC092798.2 ABC7-42391500H16.4 TSEN2 TPT1P5 AC144530.1 AGPS DNAH10 TMCC3 RP11-177B4.1 HSPH1 GRM6 TRPM1 SEC31A PTCH1
TOMM20P4 SMCO1 ZNF721 ALG1 DBN1 MED11 RPSAP76 DENND6A ODF1 RAD51 MARCKSL1P2 NOTCH2P1 KRT17P6 XAGE5 NR1D1 RP1-203P18.1 TPRX1 GOLGA5P1 RPL17P33 RP11-411B10.4 NLGN3 PPIAP25 RP11-44D5.1 KMT2C C19orf44
SETD2 PA2G4P3 SLC28A2 SERBP1P1 RPL23AP74 ZNF137P RP11-391L3.5 AC019050.1 RPSAP19 RPL3P11 AC092933.4 ADSS1 RP4-742C19.12 EEF1DP1 AC073551.1 PLA2G15 RBM22P2 PABPC1P9 TVP23CP1 AC015688.3 SDR16C6P HLA-T BBIP1 AC007969.5 APLF
GZMA PPIAP21 SPDYE21 ILKAP TOE1 MTCO1P11 CHRM5 P2RX7 TBX21 ATP8B5P AC068491.3 RP11-383G10.3 MAGEB10 AC004158.1 SPTBN5 HLA-L RPL3P3 FAM53C JUNB RAC2 IL12RB1 WDR38 RPSAP49 TMEM233 RP5-882O7.4
NRIP2 HMGN1P11 CCR8 RPS15P5 RP11-572F4.1 NDST3 KCNA7 SMIM35 HNRNPLP2 RP1-290I10.2 RP11-781E19.1 RP11-483G21.3 PRPS1 CTD-3018O17.6 SLX1B RPL30P4 GABRA2 SLC7A9 ZNF679 RP11-106J23.1 SEPHS1P4 TPT1P9 BNIP3P37 G6PC2 PCDH11Y
LRRC74BNL KCNB1 HSPA8P4 UBXN10 RP11-624L12.1 CTD-2554C21.2 SLC6A6P1 RP11-58E21.1 SLC9A7P1 PUS10 ZNF530 BP-21201H5.1 MESTP3 SPDYE18 AC110926.4 API5P1 MAT2A CTC-394G3.2 AC079834.1 QRICH1 CCR7 ZCCHC4 CTSE NDOR1 ADNP2
RPSAP61 DCAF4L1 PPARG DHX9P1 KIF9 CRTAM ZXDA ARL6IP1P2 KLC3 KATNIP RPL3P10 AP4S1 TMEM145 RPL23AP19 RPS10P16 SIK3 WNT10A FBXO24 CYCSP52 HSPA8P9 TCERG1L RPL23AP2 RP1-138B7.4 LINC00674 WFDC12
